Ovarian tumor domain proteases
Rattus norvegicus, Reactome, Enrichment Map gene sets

Identifier: R-RNO-5689896.1
Note: members projected from human orthologs

Genes (31):
Apc Cdk1 Esr1 Ikbkg Nod1 Nod2 Otub1 Otub2 Otud3 Otud7a Otud7b Pten Rhoa Ripk1 Ripk2 Rnf128 Rps27a Tnfaip3 Tnip1 Tnip2 Tp53 Traf3 Traf6 Ubb Ubbl1
Ubc Ube2d1 Vcp Vcpip1 Yod1 Zranb1
